# Transplanted Heart Complication_Myocardial tissue_GSE582

Organism: Homo sapiens
Source: Harmonizome dataset GEO Signatures of Differentially Expressed Genes for Diseases
Set type: disease perturbation
Association: gene-disease associations by differential expression of gene following disease perturbation
Measurement: gene expression by microarray

Increased expression (300):
PAK2, RNH1, ACSL4, USP6NL, MYO1F, ATP6V0C, SGPL1, PLCG2, NSUN2, SF3A1, RRP1B, COPB1, HAX1, SFR1, GSK3A, SCPEP1, PRDX5, SLC16A6, RSL1D1, PUF60, FTH1, BECN1, UBQLN1, ARHGDIA, CDC25C,
AK2, PSMD8, PHF23, MERTK, UBE2K, TNFAIP2, CTSZ, TIPRL, RPN1, KIAA1191, EIF6, RPL6, PELO, GTF2E2, VARS1, PHKG2, CCAR1, PDK1, TARS1, EIF2B1, ATP6V1B2, TMEM11, GRK2, RAP1GDS1, ETHE1,
ARHGEF18, TXNRD1, BCAP31, USP10, TALDO1, LDHA, CDK4, BTG1, PDCD6, SPINT1, RPL21, EMC8, PRKCSH, VTI1B, CHD7, LGALS3, BAZ1B, CLK3, SMAP2, HSP90B1, DTYMK, WDR26, SLC31A1, AKT1, GLRX,
GCH1, HPCAL1, SENP3, ARF1, EZR, LRRC59, ARHGAP1, MXI1, MARS1, PPIA, DNAJC13, RAB10, GSR, DGCR2, GNPDA1, IL11, PGK1, CLK2, DUSP11, RUNX2, MAP3K3, TIPARP, COX6A1, UTP4, EDN1,
YWHAH, STAT3, ADAM10, SNX4, DHX40, RPS2, TSSC4, MTPN, HNRNPUL2, ATP6V1C1, PLA2G7, GRB2, GALNT3, ATP6V0D1, SEC61G, RPL24, STXBP1, PGAM1, RP1L1, RPL7A, GPD2, SPCS1, RGS16, C3orf38, MRPS18B,
RBM42, ATP6V1A, UPP1, NEU1, ALDH9A1, CDC50A, TBK1, FUBP1, CLP1, NFIL3, GRINA, TXN, FNBP4, MAN2B1, SIN3B, SMPDL3A, MTMR9, AIMP2, DDA1, MED23, UBA5, RALY, ZIC4, SPTLC2, HTT,
ABCB9, KCNAB2, ITPA, RBM8A, NAMPT, TMEM14C, HSD17B12, ACTG1, USP34, C6orf62, ZNF326, TTC4, FGR, METTL1, NSD1, SUSD6, SRM, ESD, ALLC, BCL2L13, CRELD2, CTBP1, SNRPA1, MAFG, MAPK6,
TBC1D21, RPL5, FCER1G, HCRT, PARP2, SLC11A1, CSTB, PEX13, STAT6, CDAN1, UBAP2, DDX47, PDCD6IP, ATXN7L3, RPS6KA4, SLC44A2, POLR2D, FAM32A, LZTFL1, USP3, ZNF703, PPP1R7, MCM5, GNPTAB, PDE4B,
PCBP2, ACTL6A, AP2M1, TRAF3IP2, FKBP2, TNFAIP6, CTSA, N4BP1, PRELID1, ACOT7, YTHDF2, ATP7A, NCAPH2, TPI1, BAX, SCAND1, XPO6, ZCCHC7, SNRPB2, RNPS1, PPT2, RPN2, RAP1A, PPP1R15B, PKM,
MTM1, PRDX1, TBC1D1, ZNF239, MMP7, CXorf38, SMAD2, MRPS14, MOGS, RAB3A, NPEPPS, WTAP, TLX2, RPF1, AK4, NCOR2, TBXAS1, RPS28, LRRFIP1, RPL7, MPP1, ERP29, TPD52, ERO1A, LOC81691,
RUVBL2, WDR1, ACTN4, DNAJB11, SEC23B, BOP1, POFUT2, AGFG1, G6PD, THOC3, SPG21, PLEKHA1, WSB2, RAE1, TRAPPC4, IKBKG, PCDHB11, MRPS7, HNRNPA2B1, SYS1, NAB1, THUMPD1, CSF2RA, TRPV2, RAN,
EIF4EBP2, CYB5B, TMEM97, MTMR7, SEC24C, DNASE1L1, CD164, NDRG1, KLK8, BAK1, PROCR, MSR1, CDC42SE1, CNDP2, DHX16, CNOT8, RGS14, DRG1, ABCC1, GCLC, CFAP107, GNPNAT1, CYFIP1, TXNDC9, TMED10

Decreased expression (300):
SMO, BLOC1S1, SBF2, LYRM2, ENTPD2, SERPING1, SPTSSA, INPP4A, RNF11, SLC50A1, RAB3D, NEDD8, DNAJC10, MRPS31, BRD8, SERF2, SCN1B, GPAM, SPARCL1, IL6ST, RPL22, SFXN4, PRKACB, FBXW4, ARL2BP,
GNAI1, CANX, KDR, CD81, MAFK, CTSF, NAGK, C12orf57, CFH, GOLGA3, PPP2R5D, EMC10, ZEB1, CBFA2T3, OSBPL1A, SSBP2, AKR1B1, SLC25A36, EI24, CD99L2, SLC6A8, WBP1, KLHL9, CLTC, AGPAT3,
ZNF106, GSTZ1, ADARB1, LENG9, LUM, EBF3, DCN, STK40, TMEM150A, GFER, NFE2L1, LTBP4, DBNDD2, C3, SMARCA2, TIE1, IGSF10, NOTCH3, SOD3, TMEM205, SDHAF1, ICA1, GAS6, ANKRD46, IFT70B,
C1R, CST3, RNGTT, RABAC1, TBCK, BMP6, USP14, SNRK, NUDT3, MRM3, PIGR, UNC50, DDOST, PNRC2, VPS28, MAP3K5, GUCY1B1, SELENOK, EIF3K, KCTD20, MYO6, ID3, RNF141, TXNDC16, TRMT2A,
DPM3, YPEL3, TCF12, FABP4, MRPL3, WNT6, MXD4, NPDC1, COL14A1, GPC4, BET1, DFFA, RNF167, PCOLCE, MSLN, TMEM176B, COX7A2L, ATRAID, H3C3, ERG28, PDCL3, CYB561, ZNF644, SMAGP, GUK1,
DNAJB13, ANXA6, SCMH1, TEF, IGF2R, SRP9, RFLNB, TEK, TMEM160, EIF4A2, GBF1, MAP3K4, UBA7, CDH22, UROD, ADIPOR2, GPX2, ADCY2, TMEM141, ITPKB, HPS4, DDAH2, SKI, SAP18, DNAJC4,
CYP4B1, ANAPC11, RIMOC1, SMPD2, WNT2B, GHR, MRPL38, CPNE3, HOMER2, LOXL1, PC, USE1, NDUFB2, GABARAPL1, TNFSF12, ZMYND11, SERINC3, NPEPL1, TCF15, GSTM1, EMCN, NFKB1, TCF4, IFNAR1, AGRN,
PMP22, SESN1, TGFB2, WDR7, CNPY2, TMEM168, JTB, EPC1, TTC33, KLF9, IL27RA, UBTF, CKM, ABCF1, TEX261, PLK3, ERF, NFS1, MKRN2, STRN4, RETREG2, GPX3, MECR, LANCL1, GOLGA4,
HAGH, FBXW2, GNAO1, ADK, SYK, TMOD3, ITFG1, SAR1A, PSMB1, CP, GALR2, DPF2, YES1, MPDZ, FDX1, FAH, CAVIN2, GALK2, LAMA5, PTPRU, PRDX3, CD34, MFGE8, LRRC58, ITM2B,
CDADC1, HCFC1R1, GIT1, TSFM, HTR1B, CSAD, ROGDI, IMMT, ATG12, GKAP1, ATP9A, TSEN15, MAP1LC3B, PLCB1, ZBTB17, RPL37A, SPRYD7, SEM1, SLC41A1, MFAP5, SMC6, ARHGEF7, TAX1BP3, VAMP5, ME1,
UBTD2, RAMAC, UBL5, SLC9A8, DYNLRB1, BLTP2, H2BC11, SEC22B, TMEM123, GCK, ANK1, ELAVL3, NR1D1, MYH4, ROMO1, PDCD4, NAALAD2, STRA6, ZNF23, PDE8A, SELENOV, RSPH1, ERAL1, ZNF322, MAU2,
GOLIM4, RNF10, SMAD1, MYBPC3, RMND5A, LBP, HINT2, ARTN, CDK11A, IVD, HSD17B4, ARPC5L, ZHX1, MEF2A, SYNGR1, GDPD5, OSBPL5, WWTR1, BGN, EPB41L2, MYO5B, DPP8, BAG1, BCKDHA, PRRT4

Study: GSE582
Link: http://www.ncbi.nlm.nih.gov/geo/query/acc.cgi?acc=GSE582
